# inflammatory bowel disease 13

Organism: Rattus norvegicus
Source: Rat Genome Database disease ontology annotations
Evidence codes: ISO sequence orthology; ISS sequence or structural similarity

An inflammatory bowel disease that has material basis in variation in the ABCB1 gene on chromosome 7q21.1.

Genes annotated directly (1):
- Abcb1a (ATP binding cassette subfamily B member 1A): ISO from CTD; ISO from OMIM; ISO from ClinVar PMID:14610718; 1 more

Identifier: DOID:0110893
Synonyms: ABCB1-RELATED CONDITION; IBD13
Parent terms: is a monogenic disease; is a inflammatory bowel disease
